GO term: septin ring organization
Species: Rattus norvegicus
Database: Gene Ontology annotations
Description: Control of the formation, spatial distribution, and breakdown of the septin ring.
Identifier: GO:0031106
Synonyms: septin ring organisation
Parent terms: is a septin cytoskeleton organization
Child terms with annotated genes: septin ring assembly (1)
Aspect: biological process
Evidence codes: IBA biological aspect of ancestor

Genes annotated directly (2):
- Anlnl1 (anillin, actin binding protein-like 1): involved in, IBA
- Rtkn (rhotekin): involved in, IBA

Further genes annotated to more specific terms (1):
- Septin12 (septin 12)
